Organism: Homo sapiens
Source: Harmonizome dataset CCLE Cell Line Gene Expression Profiles
Set type: cell line
Association: gene-cell line associations by differential expression of gene across cell lines
Measurement: gene expression by microarray

High expression (156):
CUL2, SLC8B1, STAM, KLHL4, MASTL, PLSCR4, PRDM4, SH3KBP1, ATP10D, NEDD4, YIPF5, PGBD3, DYNC1LI1, PI4K2A, LETM2, TMF1, PSG2, LRRC3B, CTNNAL1, ADAM32, KCTD4, ITSN1, FAM53A, WNK4, ECHDC1,
LRRC46, PSG1, OR1A2, TFE3, ANO6, PSG5, LAMA4, ARHGAP18, USP5, GALNS, EVC, LRRC61, RRAS2, PATL1, ZNF37A, AZI2, C1S, ZSCAN31, LOC100126784, PDCD6IP, PEX12, SQSTM1, NUMBL, GTF2H1, BDKRB1,
FBXO2, TTBK2, UBA3, NFIC, PGM2, SCARF2, PLCXD3, CYP2C8, CORO2B, ADAM9, CRTAP, UBXN6, AGBL2, RNF6, COBLL1, HACD1, YME1L1, GNA12, XAF1, BCL2L13, EFEMP1, TTC27, CISD1, ERCC6, MTCH1,
PCARE, EVC2, PLEKHA2, ZDHHC6, ZBED10P, PITPNM3, MAK, PML, PYDC1, DSE, UBP1, BLZF1, LRRC59, UBTD1, MED31, IQCK, EVA1C, KIF13A, RNH1, SPART, SNTB2, ANXA7, LOC339803, CNTN3, AQP11,
COMMD8, LACTB, SMIM21, AP2M1, DBF4B, THBS3, ANKRD37, GET3, PSG9, PSMA1, HFE, SPDYA, CLDN11, ABI3BP, SNX8, STX4, ILRUN, PAPSS2, GPER1, SEMA3D, ALKBH3, NBR1, MAP7D3, PSMD2, PODXL,
CYP21A2, VPS53, BAG3, VAT1, SLC15A3, CCNY, AFAP1, PLEKHG4, KIFC3, TMEM245, MAPKAP1, MBOAT7, STRIP2, HSPB8, FKTN, ATP11C, HSPA1L, SYNJ2, ACBD5, RARRES2, STX5, ZMYND8, EBNA1BP2, GAPDH, MARCHF3,
AKR1B1, TRNAU1AP, TXNRD1, PDE10A, BANP, CEP290

Low expression (153):
DNAH9, DCAF4L2, EML4, CAPN10, DSCAM-AS1, TRAV25, KRTAP4-7, ADAM28, NT5DC4, LEPROTL1, AIP, ADAM7, CLTRN, TRAV34, PIH1D1, PDK3, RALGAPA2, SHISAL2A, SRRM5, GPR62, SCN4A, ADAM3A, KIF13B, SLC2A11, KRTDAP,
TTC5, NT5DC3, CPN2, LINC00307, PMCHL2, RPS11, PNOC, BRINP2, TSSK4, UNC13B, ISL2, SPATA31H1, NPRL2, GALT, TMEM121B, GNPNAT1, ZBTB39, ADGRV1, LOC100507384, CLVS2, SPHKAP, CADPS, VSX1, WDR91, EGR2,
KHDC3L, PAPOLB, TSLIG3C, KIF19, LINC00445, DSCC1, CIMIP4, KRTAP4-6, YTHDC1, ATP7A, LALBA, PAFAH1B3, RPS19, C20orf181, INO80D, CAT, ZNF804B, WDR48, TSPO2, GPC3, PLA2G10, LINC00313, CRYGD, PRCD, TTC21A,
SULT1C2, ERG, SRSF5, NOSIP, PRODH2, AREL1, SYN2, F13B, BAG5, CHCHD7, CDSN, PDE7A, TRAV6, HS3ST5, DECR1, GM2A, ZNF300P1, STRN4, CACNA1D, SULT1B1, IPCEF1, NT5M, LIN7B, KCNJ13, CABP2,
KLF1, TIGD2, GRIN2D, MREG, GBA2, RNF139, CIPC, KIAA1328, EPB41L5, CFAP92, IRGQ, GEMIN7, CR1L, LRIF1, PPP3R2, RASSF10, EDAR, LRRC8B, RPP25L, CCDC88C, MUC6, LINC00458, MORN5, PEX5L, GSTCD,
FBXO46, MIR7-3HG, ZNF235, MB, GSK3A, ALKBH2, DNAJC6, THSD7B, SFTPA2, P2RY4, CLEC2L, KRT12, REM1, ANKAR, MMD, TLX1, CRELD1, SOX6, CALY, SVOPL, FDXR, RPS16, SMAP2, MRTFB, RNF38,
TP53, H2AC16, MTA1

Gene set: NCIH2452
disease: mesothelioma (Cell Line Ontology, CLO_0008077)
